C4orf50 (Homo sapiens): relations recorded in curated interaction databases

C4orf50 interacts with MARCHF5 (BioGRID) [PMID 34747980]; NDEL1 (IntAct) [PMID 31413325].